GO term: proton-transporting two-sector ATPase complex, catalytic domain
Species: Schizosaccharomyces pombe
Database: Gene Ontology annotations
Description: A protein complex that forms part of a proton-transporting two-sector ATPase complex and catalyzes ATP hydrolysis or synthesis. The catalytic domain (F1, V1, or A1) comprises a hexameric catalytic core and a central stalk, and is peripherally associated with the membrane when the two-sector ATPase is assembled.
Identifier: GO:0033178
Parent terms: is a membrane protein complex; part of proton-transporting two-sector ATPase complex
Child terms with annotated genes: proton-transporting V-type ATPase, V1 domain (8)
Aspect: cellular component
Evidence codes: IEA electronic annotation

Genes annotated directly (1):
- vma4 (V-type ATPase V1 subunit E): part of, IEA

Further genes annotated to more specific terms (7):
vma8 vma7 vma2 vma1 vma13 vma5 vma10
